# mitochondrial coenzyme A transmembrane transport

Organism: Aspergillus nidulans FGSC A4
Source: Gene Ontology annotations
Aspect: biological process
Evidence codes: IBA biological aspect of ancestor

The process in which coenzyme A is transported across a mitochondrial membrane, into or out of the mitochondrion.

Genes annotated directly (1):
- ANIA_07304 (coenzyme A transporter): involved in, IBA

Identifier: GO:1990559
Parent terms: is a coenzyme A transmembrane transport
